Organism: Danio rerio
Source: ZFIN single-gene phenotypes, by affected structure or process
Aspect: zebrafish anatomy

Genes whose perturbation gives this phenotype (1):
- cdx1b (caudal type homeobox 1 b): (decreased size) WT + MO1-cdx1b ZDB-PUB-080226-5

Phenotype: basal plate midbrain region
Portion of tissue that is dorsolateral to the floor plate and part of the midbrain.
Identifier: ZFA:0000761
Parent terms: is a anatomical entity; is a portion of tissue; part of midbrain neural tube
